PMC5167417-pone.0168699.s001.xlsx-Recognition XP1-Unnamed 0 XPA
Homo sapiens, Enrichr library Rummagene transcription factors

Study: PMC5167417
Set type: gene sets mined from supplementary tables of open-access papers
Resource: https://rummagene.com/

Genes (19):
- FAU (FAU ubiquitin like and ribosomal protein S30 fusion)
- PSMD1 (proteasome 26S subunit, non-ATPase 1)
- RPS13 (ribosomal protein S13)
- RPS15 (ribosomal protein S15)
- RPS16 (ribosomal protein S16)
- RPS17 (ribosomal protein S17)
- RPS18 (ribosomal protein S18)
- RPS19 (ribosomal protein S19)
- RPS20 (ribosomal protein S20)
- RPS21 (ribosomal protein S21)
- RPS23 (ribosomal protein S23)
- RPS24 (ribosomal protein S24)
- RPS25 (ribosomal protein S25)
- RPS26 (ribosomal protein S26)
- RPS26P11 (ribosomal protein S26 pseudogene 11)
- RPS27 (ribosomal protein S27)
- RPS28 (ribosomal protein S28)
- RPS29 (ribosomal protein S29)
- RPS5 (ribosomal protein S5)
